# diet

Organism: Homo sapiens
Source: Harmonizome dataset GeneRIF Biological Term Annotations
Set type: biological term
Association: gene-biological term associations from literature-supported statements describing functions of genes
Measurement: association by literature curation

Regular course of eating and drinking adopted by a person or animal. This does not include DIET THERAPY, a specific diet prescribed in the treatment of a disease.. The customary allowance of food and drink taken by a person or an animal from day to day, particularly one especially planned to meet specific requirements of the individual, including or excluding certain items of food; a prescribed course of eating and drinking in which the amount and kind of food, as well as the times at which it is to be taken, are regulated for therapeutic purposes or selected with reference to a particular state of health. (Experimental Factor Ontology, EFO_0002755)

Genes (186):
CYP2E1, GH1, SELE, PRKAB1, IL6, IFNG, NLRP3, MC4R, OCLN, NAGS, APOC3, PLIN1, APOE, SLC22A4, ITGB2, CD36, CSF1, GSTA1, CD14, SLC25A20, SIRT1, PYY, ADRB2, SCD, DEFB1,
TGM2, LSS, LPL, SOD1, TXN, CCN4, FOXO1, TAS2R38, SLC15A1, MIR181C, KDM1A, MIR21, VCAM1, GIPR, SOD2, NFKB1, CYP1A2, ACSL5, UCP3, XBP1, CREBBP, FGF23, SERPINE1, S100A9, PPARD,
APOA5, SCARB1, PTEN, DRD2, INSIG2, RBP4, FGF19, IL18, P2RX7, FUT2, SLC2A1, LIPE, NAMPT, PLAT, FADS2, HBA1, MTHFR, BDNF, CST3, TNFRSF25, TJP1, GC, CRP, PTGS2, LEP,
GHRL, ICAM1, MTHFD1, RB1, CLOCK, TCF7L2, KCNJ11, HSPA1A, IRF1, TNF, HLA-DQB1, SLC16A1, HTR2A, ISX, ENPP2, SIRT6, PPM1K, IGF1, APOB, ALOX15, PNLIPRP2, MCM6, UGT1A1, NFYA, SLC2A2,
RETN, SELP, ADIPOQ, CREB1, IRS1, GCG, IGFBP3, APOA4, CYP1A1, NFE2L2, KDR, NR1H3, UCP1, VDR, DDAH1, GCKR, FADS1, HNF1A, MIR137, UGT1A, CYP2R1, BRCA1, ALOX5, GLP1R, ERCC1,
COL6A3, PPARA, BGLAP, NPPC, ACADVL, PDK1, SP1, CYBA, SHBG, PPARG, GPT, SREBF1, KLK1, CYP7A1, PPOX, APC, MPO, F7, IL2, GIP, ICOS, PRKAA2, IL5, GFOD2, COMT,
NPY, POMC, CHI3L1, MTOR, PON1, BCO1, LGALS3, BHMT, CDKAL1, COPA, AMH, AGXT, FAAH, FABP2, LEPR, STAT1, ENPP1, PRKAA1, MLH1, ADORA1, ATP5PF, AEBP1, CPT2, FTO, CETP,
NAT2, LDLR, APOA1, LIPC, CYP3A4, MYD88, ESR1, PRDM2, CYP17A1, CD80, ABCC2
